# cel-miR-788-3p

Organism: Caenorhabditis elegans
Source: TargetScan Worm 6.2
Method: predicted from conserved seed matches in 3' UTRs; 8mer sites are usually the strongest, then 7mer-m8 and 7mer-A1

Predicted targets with a conserved site (250):
ser-7 npr-36 htz-1 phospholipase cyk-1 ets-4 hecd-1 mbr-1 W05B2.2 igeg-2 C18D11.3 nucb-1 C48B4.13 twk-17 F56D5.9 jamp-1 act-3 pqn-65 K09A9.6 gly-3 C38H2.2 K11H12.7 T15B7.1 mom-5 B0395.3
sec-16A.1 larp-5 spe-39 soc-2 rib-2 K03H1.7 hbl-1 igcm-2 C34B4.3 ced-3 unc-49 unc-43 tni-1 Y43H11AL.1 pho-1 skr-18 clh-5 gldi-3 ceh-34 C03H12.1 K02D10.4 erfa-1 sar-1 arx-1 set-1
F43G6.4 frm-3 noah-1 C04A11.1 dab-1 dep-1 cut-4 rab-7 somi-1 ist-1 hpo-35 rgs-6 nck-1 B0310.1 T19D12.6 W02F12.2 atfs-1 egc-2 tmyb-1 F27D4.7 unc-44 mdt-15 gfi-2 C48B4.3 mec-2
C45G9.8 T20F10.5 C03D6.1 unc-97 ags-3 tag-353 top-1 C06E7.4 sel-11 lin-10 sox-2 gpcp-2 lpin-1 F55C10.5 B0034.5 K07H8.12 R13H4.7 hrpa-2 C34F6.1 F37C4.4 catp-7 C01G6.4 ZK6.8 col-142 ebax-1
scbp-2 apx-1 M60.7 csnk-1 daf-12 shw-3 T19H5.4 mut-7 natc-1 metl-9 F25B3.4 T28B11.1 tpra-1 F26A10.2 pab-2 rsbp-1 tag-275 nlf-1 flp-5 ZK829.7 hlh-13 tps-1 ceh-14 ZK856.11 rig-4
myo-3 noca-1 gei-3 max-2 rga-6 smg-1 igcm-3 cdh-10 K03B8.6 uso-1 bus-5 M106.3 Y65B4A.2 H10D18.5 Y37E11AM.3 ulp-4 inx-1 eif-2alpha F30F8.10 T03G6.3 C01C4.3 dgn-1 cky-1 K03A11.5 pitr-1
slc-17.4 madf-4 wdr-23 M60.6 unc-80 snap-1 sem-4 aagr-3 ape-1 ddr-1 ets-9 dpy-11 F33C8.4 acr-2 ZC449.7 F01D5.10 gcy-28 rpm-1 glb-3 dsh-2 fox-1 lin-66 mig-15 mrck-1 crml-1
dnj-2 htrl-1 ceh-1 T23G5.2 zip-9 vha-13 acr-15 blmp-1 Y67D8C.9 ran-1 F01G10.9 sel-7 egl-27 T24B8.7 sup-17 rsf-1 unc-73 dre-1 T16H12.9 ell-1 dhs-27 T24B8.4 unc-7 nhr-3 gldi-2
sem-5 F08B1.3 che-14 spc-1 C46E1.1 exp-2 mdt-26 R02E12.5 psme-4 obr-3 mec-9 ztf-17 col-73 skat-1 Y34B4A.11 npp-10 K09G1.1 gei-8 vab-19 F57G12.1 H11E01.3 nlp-13 M03E7.1 C03A3.2 rskn-2
nab-1 syp-1 gcy-9 otpl-8 transpeptidase F30F8.9 F55A11.1 mtm-3 sorf-1 ima-3 trk-1 F59D12.2 sup-26 cnep-1 C08G9.1 mec-1 mys-1 mics-1 ceh-30 hlb-1 rilp-1 vps-32.1 fbxl-5 ttn-1 C33C12.10
